# systemic mastocytosis

Organism: Rattus norvegicus
Source: Rat Genome Database disease ontology annotations
Evidence codes: ISO sequence orthology

A group of disorders caused by the abnormal proliferation of MAST CELLS in a variety of extracutaneous tissues including bone marrow, liver, spleen, lymph nodes, and gastrointestinal tract. Systemic mastocytosis is commonly seen in adults. These diseases are categorized on the basis of clinical features, pathologic findings, and prognosis.

Genes annotated directly (2):
- Kit (KIT proto-oncogene receptor tyrosine kinase): ISO from ClinVar; ISO from CTD PMID:16597595
- Hmox1 (heme oxygenase 1): ISO from CTD PMID:17420286

Further genes annotated to more specific terms (1):
Asxl1

Identifier: DOID:349
Synonyms: SMCD - systemic mast cell disease; systemic mast cell disease; Systemic Mast-Cell Diseases; systemic mastocytoses; systemic tissue mast cell disease
Parent terms: is a mastocytosis
Child terms with annotated genes: SM-AHNMD (1)
